GO term: negative regulation of mesenchymal cell proliferation involved in lung development
Species: Gallus gallus
Database: Gene Ontology annotations
Description: Any process that stops, prevents or reduces the frequency, rate or extent of mesenchymal cell proliferation involved in lung development.
Identifier: GO:2000791
Parent terms: is a negative regulation of developmental process; is a negative regulation of multicellular organismal process; is a negative regulation of mesenchymal cell proliferation
Regulates: negatively regulates mesenchymal cell proliferation involved in lung development
Aspect: biological process
Evidence codes: IEA electronic annotation; ISS sequence or structural similarity

Genes annotated directly (1):
- NFIB (nuclear factor I B): involved in, IEA; ISS
